Organism: Homo sapiens
Source: Harmonizome dataset DrugBank Drug Targets
Set type: drug
Association: protein-drug associations by manual literature curation
Measurement: association by literature curation

Genes (12):
C1S, FCGR3A, FCGR1A, FCGR2C, FCGR2A, C1QC, C1R, C1QA, C1QB, FCGR3B, FCGR2B, CD33

Gene set: Gemtuzumab ozogamicin
Link: http://www.drugbank.ca/drugs/DB00056
